Organism: Schizosaccharomyces pombe
Source: Gene Ontology annotations
Aspect: biological process
Evidence codes: IBA biological aspect of ancestor; IMP mutant phenotype; ISS sequence or structural similarity

Genes annotated directly (3):
- met6 (homoserine O-acetyltransferase Met6): involved in, IMP PMID:17622533; IBA
- met26 (homocysteine methyltransferase Met26): involved in, IMP PMID:16436428; IBA
- hom6 (homoserine dehydrogenase): involved in, ISS

Genes annotated directly: involved in, IBA (4):
- met11 (methylenetetrahydrofolate reductase Met11)
- met9 (methylenetetrahydrofolate reductase Met9)
- SPOM_SPAC1783.01 (methionine synthase reductase)
- SPOM_SPBC12C2.03C (methionine synthase reductase)

Further genes annotated to more specific terms (3):
- hom3 (aspartate kinase)
- SPOM_SPAC57A7.07C (homocysteine methyltransferase)
- met17 (homocysteine synthase Met17)

GO term: L-methionine biosynthetic process
The chemical reactions and pathways resulting in the formation of L-methionine, the L-enantiomer of (2S)-2-amino-4-(methylsulfanyl)butanoic acid.
Identifier: GO:0071265
Synonyms: L-methionine anabolism; L-methionine biosynthesis; L-methionine formation; L-methionine synthesis
Parent terms: is a sulfur amino acid biosynthetic process; is a L-methionine metabolic process; is a aspartate family amino acid biosynthetic process
Child terms with annotated genes: 'de novo' L-methionine biosynthetic process (5); L-methionine salvage (2)
